Gene set: CHROMIUM LEVELS
Species: Homo sapiens
Database: Enrichr library GWAS Catalog 2025
Set type: genes mapped to variants associated with a trait
Resource: https://www.ebi.ac.uk/gwas

Genes (19):
- AMOTL1 (angiomotin like 1)
- CDRT15L2 (CMT1A duplicated region transcript 15 like 2)
- CEP170 (centrosomal protein 170)
- CRTC3 (CREB regulated transcription coactivator 3)
- DEFA1 (defensin alpha 1)
- FOXA1 (forkhead box A1)
- GALC (galactosylceramidase)
- ITSN2 (intersectin 2)
- LIMS3 (LIM zinc finger domain containing 3)
- LRRIQ3 (leucine rich repeats and IQ motif containing 3)
- MUC19 (mucin 19, oligomeric (gene/pseudogene))
- NCOA1 (nuclear receptor coactivator 1)
- NEGR1 (neuronal growth regulator 1)
- PIWIL4 (piwi like RNA-mediated gene silencing 4)
- SSTR1 (somatostatin receptor 1)
- TMEM182 (transmembrane protein 182)
- UNC13C (unc-13 homolog C)
- VN1R5 (vomeronasal 1 receptor 5 (gene/pseudogene))
- ZNF496 (zinc finger protein 496)
